Organism: Homo sapiens
Source: GeneSigDB
Tissue: Liver
Study organism: Human
Platform: SAGE
Source paper: PMID 19171046, tableS1a1

Genes (84):
FLNA, RO60, CDH12, AKR1C3, RPS5, SPINK1, GPC3, CT47A5, EEF1A1, CKB, ZFYVE1, MIF, RPL23, RPL10A, RPL32, SOBP, PTPRJ, TM4SF1, RPS20, PRP4K, ZNF532, CALU, DACH1, DTNB, PROSER1,
ID2, UNC119, AKR1C1, ATP5IF1, RPL39, MCM7, TXNL4A, MYH11, COL4A1, CYP3A7, SERPINA1, VXN, HNRNPH2, HAPSTR1, POLD4, EEIG2, RPS27A, AC104781.1, EPS8, MASP2, GAREM1, SRP9, AOC1, GABRE, MET,
SH3BGR, SUMO1, LYPLA1, MAT2A, FKBP3, SMO, EDF1, RP11-955H22.1, RPS11, LMAN1, H2AZ2, RPL30-AS1, AMBP, COX8A, RPL28, RBIS, IGFBP1, MACF1, RPL19, PLA2G4B, CTSF, ZNF83, REEP5, RPL8, PRKAB2,
TAF10, GRIN2C, IQSEC3, NUCKS1, AKR1B10, GSTO1, HMGN2, SPP2, ZMYM4

Signature: Liver_Dong09_104genes
Supplementary table 1a. Up- and down-regulated tags in HCC. Up-regulated tags in HCC
